Organism: Homo sapiens
Source: DGIdb

Targets (7):
- AGER (advanced glycosylation end-product specific receptor): NCI
- CCND1 (cyclin D1): NCI
- CDKN1A (cyclin dependent kinase inhibitor 1A): NCI
- DDIT3 (DNA damage inducible transcript 3): NCI
- FOS (Fos proto-oncogene, AP-1 transcription factor subunit): NCI
- IL1B (interleukin 1 beta): NCI
- NFE2L2 (NFE2 like bZIP transcription factor 2): NCI

Compound: MITOGEN-ACTIVATED PROTEIN KINASE INHIBITOR
